Organism: Bos taurus
Source: Gene Ontology annotations
Aspect: molecular function
Evidence codes: IBA biological aspect of ancestor

Genes annotated directly (1):
- CHDH: enables, IBA

GO term: choline dehydrogenase activity
Catalysis of the reaction: A + choline = AH(2) + betaine aldehyde.
Identifier: GO:0008812
Parent terms: is a oxidoreductase activity, acting on CH-OH group of donors
